Organism: Homo sapiens
Source: miEAA, GO Annotations indirect mature

microRNAs (19):
- hsa-miR-126-3p
- hsa-miR-133b
- hsa-miR-139-5p
- hsa-miR-146a-3p
- hsa-miR-146a-5p
- hsa-miR-150-5p
- hsa-miR-192-5p
- hsa-miR-204-5p
- hsa-miR-215-5p
- hsa-miR-224-5p
- hsa-miR-26b-5p
- hsa-miR-335-5p
- hsa-miR-34a-5p
- hsa-miR-494-3p
- hsa-miR-494-5p
- hsa-miR-622
- hsa-miR-663a
- hsa-miR-9-3p
- hsa-miR-9-5p

microRNA set: CXCL12-activated CXCR4 signaling pathway (GO:0038160)
